PMC8456117-Table1.XLSX-Up-trend-geneSymbol
Homo sapiens, Enrichr library Rummagene signatures

Study: PMC8456117
Set type: gene sets mined from supplementary tables of open-access papers
Resource: https://rummagene.com/

Labelled up (1035):
ABCB9, ABCD3, ABHD12, ABHD2, ACKR4, ACOT7, ACOX2, ACSBG2, ACSL4, ACTA1, ADAM22, ADAMTS5, ADAMTSL5, ADGRG3, ADPRHL1, AGBL1, AGBL2, AGBL4, AGMO, AGR2, AGR3, AGXT2, AJAP1, AK8, ALDH1A3,
ALKBH2, ALOX5AP, AMBP, AMN, AMPH, ANGPTL1, ANGPTL4, ANK3, ANKDD1B, ANKEF1, ANKFN1, ANKRD22, ANKRD9, ANKS1B, ANO3, AP1S3, APC2, AQP11, AQP4, ARC, ARFGEF3, ARG2, ARHGEF39, ARL4C, ARMC2,
ARRDC1, ARSJ, ASIC4, ASPA, ASPM, ATOH8, ATP10B, ATP11A, ATP1A1, ATP1B1, ATP2A3, ATP2B2, ATP6V1A, ATP6V1C2, ATP8B1, ATP8B3, AURKA, B3GALT1, B3GAT1, B3GAT2, B4GALT4, BAIAP2L2, BARHL1, BATF3, BCAS1,
BCO1, BDNF, BICDL1, BLVRA, BMP4, BMP7, BMPER, BPIFB4, BSPRY, BUB1B, C1QTNF4, CA2, CA7, CAB39L, CABP2, CACFD1, CACNA1B, CACNA1D, CACNA1E, CACNB2, CACNG3, CALB1, CALB2, CALCA, CALML4,
CALN1, CAMK2D, CAMKV, CAPS2, CAPSL, CARD10, CARHSP1, CASKIN2, CASP7, CBLN2, CCDC13, CCDC148, CCDC157, CCDC177, CCDC181, CCDC39, CCDC40, CCDC85C, CCDC88C, CCNA1, CCNB2, CCND3, CCNJL, CD151, CD200,
CD3E, CD81, CD9, CDC20, CDC7, CDCA3, CDCA7, CDCP1, CDCP2, CDH10, CDH12, CDH8, CDK1, CDK15, CDK5RAP2, CDKL1, CDKN2C, CELF5, CELSR1, CENPA, CENPH, CENPI, CENPM, CENPO, CEP41,
CERKL, CFAP300, CFAP44, CFAP45, CFAP52, CFAP57, CFAP58, CFAP70, CFAP77, CFTR, CGN, CHCHD7, CHGA, CHRNA1, CHRNA10, CHRNA9, CHST4, CHST9, CHTF8, CIB2, CISD1, CKAP2, CLCN1, CLCN4, CLDN1,
CLDN17, CLDN19, CLDN2, CLDN23, CLDN3, CLDN8, CLIC3, CLIC5, CLIC6, CLIP4, CLRN2, CLSTN2, CLTA, CLXN, CMTM8, CNDP1, CNGB1, CNKSR1, CNP, CNTF, CNTN2, CNTN3, COL14A1, COL17A1, COL22A1,
COL6A3, COQ2, CORO2A, COTL1, CPEB3, CPM, CPN2, CPNE2, CRACDL, CREG2, CRYAB, CRYBB3, CRYGN, CSDC2, CSMD2, CSRP2, CSRP3, CSTA, CX3CL1, CXCL14, CYP27A1, CYP4V2, CYP51A1, CYSTM1, DACT2,
DAW1, DBI, DBX2, DCBLD1, DCDC2, DCLK2, DCLK3, DENND2D, DENND3, DEPDC7, DERPC, DGAT2, DGKI, DGKQ, DHCR24, DHCR7, DIPK1C, DKK2, DLK2, DLX5, DMD, DNAAF1, DNAAF11, DNAAF6, DNAH1,
DNAH9, DNAI1, DNAI2, DNAJA1, DNAJA4, DNAJB13, DNALI1, DNASE2B, DNER, DOCK3, DOK5, DPF3, DRAXIN, DRC1, DRC7, DRC8, DRC9, DRP2, DSCAML1, DSCC1, DSG2, DTL, DUSP15, DUSP26, DUSP4,
DUSP5, DUSP6, DUSP8, DYNLL1, DYNLL2, DYNLT1, DYTN, E2F1, E2F3, E2F7, E2F8, EEF1A2, EFCAB5, EFCC1, EFHC1, EFHC2, EGLN3, EGR2, ELAPOR2, ELF5, ELMOD1, ELOVL2, ELOVL4, ELOVL6, ELOVL7,
EMB, EMX2, EN1, ENKUR, ENOX1, ENTPD3, EPB41L5, EPB42, EPCAM, EPHA1, EPN3, ERBB3, ERBB4, ERC2, ERCC6L, ESPN, ESRP1, ESRP2, ESYT3, ETV4, ETV5, EYA1, EYA4, F2RL1, FA2H,
FAIM2, FAM107B, FAM131B, FAM149A, FAM163B, FAM167A, FAM169A, FAM184B, FAM222A, FAM241A, FAM78A, FAM81A, FAT2, FAXC, FBP2, FBXO39, FBXO41, FDFT1, FDPS, FGF10, FGF18, FGF22, FGF3, FGF4, FGFBP1,
FGFR3, FGFRL1, FHDC1, FLVCR1, FMN1, FMO4, FNDC5, FNDC7, FOXF1, FREM2, FRMD5, FRMPD1, FSCN2, FST, FSTL3, FUT8, FXYD2, FZD3, FZD8, GABRA3, GABRG1, GABRP, GAL3ST1, GALNT16, GALNT6,
GALNT9, GAS2, GAS2L2, GAS2L3, GATA5, GATA6, GCGR, GCNT7, GDF6, GDPD1, GDPD5, GFAP, GFI1, GFI1B, GINS2, GINS4, GIPC3, GJB1, GLDN, GLP1R, GLRX, GLTP, GNB1L, GPC3, GPR137C,
GPR6, GPR68, GPSM2, GPX2, GRAMD1C, GRB7, GRHL1, GRHL2, GRIA1, GRIA2, GRIK4, GRIP1, GRIP2, GRK5, GRM7, GRTP1, GRXCR1, GRXCR2, GTSE1, H1-0, H2AC20, HAPLN3, HAS2, HASPIN, HBEGF,
HCK, HCN1, HCN3, HES5, HEY1, HEY2, HEYL, HK1, HMGA1, HMGA2, HMGCR, HOMER1, HOMER2, HOPX, HORMAD1, HPSE, HS3ST1, HS3ST2, HS3ST6, HSD17B12, HSP90AA1, HSP90AA4P, HSPA4L, HSPA8, HSPB8,
HSPBAP1, HSPH1, HTR1B, HYLS1, ICA1, ID4, IGDCC3, IGDCC4, IGSF11, IKZF1, IKZF3, IL10RA, IL13RA1, IL13RA2, IL16, IL22RA1, ILDR1, INPP5B, INSRR, IQSEC3, IQUB, ISL1, ISL2, ITGA6, ITGB3BP,
ITGB4, ITGB6, ITIH5, ITPR1, JAG2, KANK1, KATNAL2, KCNA10, KCNA4, KCNA6, KCNAB1, KCNC2, KCNE5, KCNF1, KCNG3, KCNG4, KCNIP4, KCNJ11, KCNJ2, KCNK1, KCNK12, KCNK2, KCNK3, KCNMB4, KCTD14,
KHDRBS2, KIAA0408, KIF11, KIF15, KIF18A, KIF18B, KIF1A, KIF23, KIRREL3, KLHL30, KNTC1, KPNA2, KREMEN1, LAD1, LARGE2, LFNG, LGI1, LGR6, LHFPL5, LHX3, LHX8, LIMD1, LIMK2, LIN7A, LINGO1,
LINGO3, LIPG, LITAF, LMBR1L, LMO3, LMO7, LMTK1, LNPK, LOXHD1, LPAR3, LRBA, LRGUK, LRP11, LRRC1, LRRC17, LRRC23, LRRC3C, LRRC46, LRRC56, LRRC73, LRRC74B, LRRN2, LRRTM1, LRTM2, LRTOMT,
LTC4S, LTK, LYSMD2, LZTS1, LZTS3, MADD, MAL2, MANSC4, MAP3K13, MAP7, MAPK13, MAPK8, MATN2, MATN4, MBOAT1, MCF2L, MCM2, MCM3, MCOLN3, MCTP1, ME1, MEIG1, MELK, MEST, MET,
METRN, METTL24, MFSD2A, MFSD2B, MFSD6, MGAT3, MGAT5B, MICALL2, MINAR2, MINDY4B, MLIP, MMD2, MMEL1, MN1, MORN2, MORN5, MOV10, MPL, MPZL2, MPZL3, MSC, MSMO1, MSX1, MTCL1, MTFR2,
MTNR1A, MVD, MXD3, MYB, MYCL, MYCLP1, MYLK4, MYO15A, MYO16, MYO1H, MYO3A, MYO5C, MYO6, MYO7A, MYT1, NAV2, NCALD, NCAM2, NCAPH, NDC80, NECAB3, NEK2, NELL1, NEURL1, NFASC,
NGB, NHLH1, NIPAL2, NIPSNAP1, NKIRAS1, NME5, NMNAT3, NMRK2, NOL4L, NOXA1, NPTX2, NPY, NR2F2, NR4A2, NRCAM, NRGN, NRXN3, NSDHL, NSG2, NTF3, NTN1, NUP210, NUSAP1, NXPE3, NXPH2,
ODAD2, ODAD4, ODC1, ODF2L, OLAH, ORC1, OSBP2, OSBPL11, OTOA, OTOF, OTOP1, OVCH2, OVOL2, P2RX7, P2RY2, P2RY4, PACC1, PACRG, PAK1, PAPLN, PAQR8, PAQR9, PARD6A, PBK, PCDH15,
PCDHA3, PCNX2, PCSK4, PCYT2, PDE10A, PDE6G, PDE6H, PDGFB, PDLIM4, PDZD7, PEX5L, PGAM1, PGAM4, PGBD5, PGC, PGM2L1, PGR, PHGDH, PHLDA1, PHLDA2, PIERCE1, PJVK, PKIB, PKIG, PKP3,
PLA2G4F, PLAAT1, PLAT, PLBD1, PLCB1, PLCH1, PLCH2, PLCXD3, PLEKHG1, PLEKHG5, PLEKHH1, PLK1, PLP1, PLPPR1, PLS1, PLSCR5, PMP2, PMP22, PNOC, POF1B, POU3F2, POU4F3, PPFIA4, PPM1H, PPM1J,
PPP1R16B, PPP1R27, PPP2R3A, PPP2R3B, PRC1, PRELID3A, PRIMPOL, PRKAR2B, PRKG2, PRKN, PRLR, PROX1, PRRG4, PRSS57, PSCA, PSD, PTBP3, PTCH2, PTGER2, PTPDC1, PTPN5, PTPRF, PTPRQ, PTPRZ1, PTS,
QSOX1, R3HDML, RAB11FIP4, RAB19, RAB36, RAB39A, RAB7B, RAMP1, RASEF, RASGEF1A, RASSF10, RBBP8NL, RBM24, RBM38, RBP1, RBPJL, RD3, REEP1, RFX8, RGS6, RGS9, RGS9BP, RHAG, RHBDL1, RHBDL3,
RHOBTB1, RHOBTB3, RHOF, RHOV, RHPN2, RHPN2P1, RIBC2, RIMBP2, RIMS1, RIMS2, RIMS4, RIPK4, RNF182, ROBO1, ROPN1L, RORB, RPL22L1, RPS6KA2, RSPH1, RSPH9, RTN4RL2, RUSC2, S100A1, S100A14, S100A16,
S100B, S100Z, SACK1G, SACK1H, SALL1, SALL3, SANBR, SARM1, SCAMP5, SCD, SCG2, SCG3, SCN3B, SCNN1A, SCUBE3, SDC1, SELENOI, SEPTIN12, SEPTIN3, SERPINF2, SERPINI1, SFRP2, SFRP5, SFXN5, SGIP1,
SGO1, SGPP2, SH2D4A, SH2D4B, SH3BGRL2, SHCBP1, SHH, SHISAL1, SKA3, SLAIN1, SLBP, SLC10A4, SLC11A1, SLC16A3, SLC17A8, SLC18B1, SLC19A2, SLC1A3, SLC1A6, SLC22A16, SLC22A23, SLC25A21, SLC25A22, SLC25A29, SLC25A37,
SLC25A47, SLC29A4, SLC34A2, SLC35E4, SLC35F3, SLC44A3, SLC4A11, SLC4A4, SLC4A8, SLC52A3, SLC5A7, SLC60A1, SLC6A4, SLC7A10, SLC7A14, SLC9A4, SLCO5A1, SLITRK6, SMAP1, SMC2, SMOC2, SMS, SMTNL2, SNCA, SNCG,
SORCS1, SORCS3, SORD, SOX10, SOX13, SOX2, SOX21, SPACA9, SPAG1, SPAG6, SPC25, SPINT1, SPNS3, SPON2, SPRY2, SPRY4, SPTB, SPTBN5, SPTLC3, SQLE, SRD5A1, SRD5A2, SRGN, SRRM3, ST14,
ST3GAL1, ST6GALNAC1, ST6GALNAC2, STAC, STC1, STK35, STK39, STXBP3, SYNGR3, SYNJ2, SYNPR, SYT11, SYT14, SYT7, TAFA4, TAT, TBC1D9, TBCEL, TBX1, TBX19, TC2N, TDRKH, TECTA, TECTB, TEKT1,
TENT5D, TERT, TESC, TGM3, THBS1, THRB, TIAM1, TINAG, TIPE1, TJAP1, TK1, TLCD2, TMC2, TMC5, TMCC2, TMEM108, TMEM121, TMEM125, TMEM154, TMEM170B, TMEM178A, TMEM184A, TMEM213, TMEM233, TMEM240,
TMEM243, TMEM255B, TMEM35A, TMEM53, TMEM60, TMEM9, TMIE, TMOD2, TMPRSS13, TMPRSS2, TMPRSS3, TMPRSS4, TMPRSS7, TMPRSS9, TNC, TNFSF15, TNNC1, TNNC2, TNS4, TOMT, TOP2A, TP63, TPBG, TPBGL, TPK1,
TPST1, TRAF5, TRAFD1, TRIB1, TRIM2, TRIM36, TRIM45, TRIM71, TRPC5, TRPM6, TSPAN13, TSPAN15, TSPO2, TTC34, TTC39A, TTLL1, TTLL10, TTLL9, TUBB, TUBB1, TUBGCP3, TVP23A, TXNRD3, UBAP1L, UBASH3B,
UBE2C, UBE2QL1, UCHL1, UGT8, UNC13A, UNC13B, UNC5D, UPK1B, USH1C, USP12, VAT1L, VIL1, VILL, VIP, VOPP1, VSTM2L, VSTM5, VTN, VWA1, VWA2, VWC2, WASF1, WDR86, WFDC2, WHRN,
WIPF3, WNT7A, WSCD2, WWC1, ZC3H12D, ZMYND10, ZMYND12, ZNF385B, ZNF750, ZNF804A
